Pathway: Inositol transporters
Species: Rattus norvegicus
Database: Reactome, Enrichment Map gene sets
Identifier: 10185557
Note: members projected from human orthologs

Genes (3):
- Slc2a13 (solute carrier family 2 member 13)
- Slc5a11 (solute carrier family 5 member 11)
- Slc5a3 (solute carrier family 5 member 3)
